Set: MP:0005543 decreased cornea thickness
Species: Mus musculus
Database: Enrichr library MGI Mammalian Phenotype 2017
Set type: genes associated with a phenotype

Genes (12):
- Adam17 (a disintegrin and metallopeptidase domain 17)
- Bmp4 (bone morphogenetic protein 4)
- Chst5 (carbohydrate sulfotransferase 5)
- Col8a2 (collagen, type VIII, alpha 2)
- Dusp11 (dual specificity phosphatase 11 (RNA/RNP complex 1-interacting))
- Egfr (epidermal growth factor receptor)
- Frem1 (Fras1 related extracellular matrix protein 1)
- Kera (keratocan)
- Lgr4 (leucine-rich repeat-containing G protein-coupled receptor 4)
- Lum (lumican)
- Rnf10 (ring finger protein 10)
- Tgfb2 (transforming growth factor, beta 2)
